# axonogenesis involved in innervation

Organism: Bos taurus
Source: Gene Ontology annotations
Aspect: biological process
Evidence codes: IBA biological aspect of ancestor; IEA electronic annotation

The neurite development process that generates a long process of a neuron, as it invades a target tissue.

Genes annotated directly (4):
- NPTX1 (neuronal pentraxin 1): involved in, IBA
- EDNRA (endothelin receptor type A): involved in, IEA
- NTRK1 (neurotrophic receptor tyrosine kinase 1): involved in, IEA
- EDN1 (endothelin 1): involved in, IEA

Identifier: GO:0060385
Parent terms: is a axonogenesis; part of innervation
